GO term: citrate synthase activity
Species: Homo sapiens
Database: Gene Ontology annotations
Description: Catalysis of the reaction: acetyl-CoA + H2O + oxaloacetate = citrate + CoA.
Identifier: GO:0036440
Synonyms: citrate (Re)-synthase activity; citrate (Si)-synthase activity
Parent terms: is a acyltransferase activity, acyl groups converted into alkyl on transfer
Aspect: molecular function
Evidence codes: IBA biological aspect of ancestor; IDA direct assay; IEA electronic annotation

Genes annotated directly (1):
- CS (citrate synthase): enables, IDA PMID:31141475; IDA PMID:9543345; IEA; IBA
